# D-ribose metabolic process

Organism: Xenopus laevis
Source: Gene Ontology annotations
Aspect: biological process
Evidence codes: IEA electronic annotation

The chemical reactions and pathways involving D-ribose (ribo-pentose). As beta-D-ribofuranose, D-ribose forms the glycose group of all ribonucleosides, ribonucleotides and ribonucleic acids, and also of ribose phosphates, various glycosides, some coenzymes and some forms of vitamin B12.

Genes annotated directly (1):
- rbks.L (ribokinase L homeolog): acts upstream of or within, IEA

Identifier: GO:0006014
Synonyms: D-ribose metabolism
Parent terms: is a pentose metabolic process
Child terms with annotated genes: D-ribose catabolic process (1)
